cytoplasmic microtubule
Candidozyma auris, Gene Ontology annotations

Any microtubule in the cytoplasm of a cell.

Identifier: GO:0005881
Parent terms: is a microtubule; part of cytoplasm
Child terms with annotated genes: astral microtubule (4); cortical microtubule (3); cytoplasmic microtubule plus-end (4)
Aspect: cellular component
Evidence codes: IEA electronic annotation

Genes annotated directly (3):
- B9J08_000317: located in, IEA
- B9J08_002403: located in, IEA
- B9J08_003245: located in, IEA

Further genes annotated to more specific terms (5):
- B9J08_003387
- B9J08_000970
- B9J08_004970
- B9J08_003828
- B9J08_003034
